Organism: Homo sapiens
Source: Probes & Drugs

Targets (5):
- AKT3 (AKT serine/threonine kinase 3): inhibitor; biochemical pActivity 5.82
- GSK3B (glycogen synthase kinase 3 beta): inhibitor; biochemical pActivity 5.88
- GSK3A (glycogen synthase kinase 3 alpha): inhibitor; biochemical pActivity 6.22
- MTREX (Mtr4 exosome RNA helicase): inhibitor; biochemical pActivity 5.87
- MAP2K2 (mitogen-activated protein kinase kinase 2): inhibitor; biochemical pActivity 6.85

Compound: SB-360741
